# adult fruitless MB neuron

Organism: Drosophila melanogaster
Source: Alliance of Genome Resources curated wild-type expression

Adult fruitless neuron with its cell body in the cell body rind of the mushroom body calyx (Yu et al., 2010) and arbors mostly restricted to the mushroom body (Yu et al., 2010; Cachero et al., 2010).

Genes expressed here (1):
- fru (fruitless): (adult stage, immunohistochemistry) PMID:24440391

Identifier: FBbt:00110575
Synonyms: fru-MB
Parent terms: is a supraesophageal ganglion neuron; is a fruitless expressing neuron; is a adult CNS neuron
